Organism: Caenorhabditis elegans
Source: WormEnrichr library Phenotypes WormBase 2018
Set type: genes associated with a phenotype

Genes (118):
- abi-1 (SH3 domain-containing protein)
- act-1 (Actin-1)
- act-2 (Actin-2)
- act-3 (Actin-3)
- ahsa-1 (Activator of Hsp90 ATPase AHSA1-like N-terminal domain-containing protein)
- akt-1 (Serine/threonine-protein kinase akt-1)
- apy-1 (Apyrase apy-1)
- arf-1 (ADP-ribosylation factor 1-like 2)
- arx-4 (putative actin-related protein 2/3 complex subunit 2)
- atn-1 (Alpha-actinin, sarcomeric)
- bre-1 (GDP-mannose 4,6 dehydratase 1)
- C47B2.2 (Phosphoribosyltransferase domain-containing protein)
- cdc-42 (Cell division control protein 42 homolog)
- clp-1 (Calpain clp-1)
- clp-4 (Calpain clp-4)
- clp-6 (Calpain catalytic domain-containing protein)
- clp-7 (Calpain catalytic domain-containing protein)
- cnt-1 (ANK_REP_REGION domain-containing protein;Arf-GAP with coiled-coil, ANK repeat and PH domain-containing protein 2;Truncated cnt-1)
- crt-1 (Calreticulin)
- cst-1 (Serine/threonine-protein kinase cst-1 37kDa subunit)
- cst-2 (Serine/threonine-protein kinase cst-1)
- cyk-1 (WAPL domain-containing protein)
- daf-18 (Phosphatidylinositol 3,4,5-trisphosphate 3-phosphatase and dual-specificity protein phosphatase daf-18)
- daf-41 (Co-chaperone protein daf-41)
- deb-1 (Vinculin)
- dep-1 (Receptor-type tyrosine-protein phosphatase dep-1)
- dim-1 (Disorganized muscle protein 1)
- dyn-1 (Dynamin)
- eat-18 (uncharacterized protein)
- eat-6 (Sodium/potassium-transporting ATPase subunit alpha)
- egl-19 (Voltage-dependent L-type calcium channel subunit alpha)
- egl-20 (Protein Wnt)
- egl-27 (Egg-laying defective protein 27;GATA-type domain-containing protein)
- egl-3 (Neuroendocrine convertase 2)
- elp-1 (Echinoderm microtubule-associated protein-like elp-1;HELP domain-containing protein)
- erm-1 (Moesin/ezrin/radixin homolog 1)
- F22B5.10 (Calcium load-activated calcium channel homolog)
- F22F7.7 (Gamma-glutamylcyclotransferase;glutathione-specific gamma-glutamylcyclotransferase)
- F32F2.4 (HutD family protein)
- F53E2.2 (Actin-depolymerizing factor 1)
- fem-2 (Protein phosphatase fem-2)
- fhod-1 (FH1/FH2 domain-containing protein 3;FH1/FH2 domain-containing protein 3-like;Formin HOmology Domain)
- fln-2 (Calponin-homology (CH) domain-containing protein;Filamin-A;ZM domain-containing protein)
- gap-2 (Ras GTPase-activating protein gap-2)
- gldi-9 (Actin interacting protein 3-like C-terminal domain-containing protein)
- hgo-1 (Homogentisate 1,2-dioxygenase)
- ifa-1 (Intermediate filament protein A;Intermediate filament protein ifa-1)
- ifa-3 (Intermediate filament protein ifa-3)
- ina-1 (Integrin alpha ina-1)
- itr-1 (Inositol 1,4,5-trisphosphate receptor itr-1)
- let-60 (Ras protein let-60)
- lev-10 (CUB domain-containing protein)
- lin-29 (C2H2-type domain-containing protein;Zinc finger transcription factor lin-29)
- mpk-1 (Mitogen-activated protein kinase mpk-1)
- mup-2 (Troponin T)
- mup-4 (Transmembrane matrix receptor MUP-4)
- pab-1 (Polyadenylate-binding protein)
- pad-2 (GDP-fucose protein O-fucosyltransferase 2)
- pat-2 (Integrin alpha pat-2)
- pat-3 (Integrin beta pat-3)
- pat-4 (Integrin-linked protein kinase homolog pat-4)
- pat-6 (Paralyzed arrest at two-fold protein 6)
- pcyt-1 (Putative choline-phosphate cytidylyltransferase;choline-phosphate cytidylyltransferase)
- phaf-1 (PHAF1 protein T01G9.2)
- plc-3 (1-phosphatidylinositol 4,5-bisphosphate phosphodiesterase gamma plc-3)
- ppk-1 (PIPK domain-containing protein)
- ptp-1 (Tyrosine-protein phosphatase 1)
- ptpn-22 (Protein-tyrosine-phosphatase)
- pxl-1 (Paxillin homolog 1)
- pyk-2 (Pyruvate kinase)
- rho-1 (Ras-like GTP-binding protein rhoA)
- rol-3 (Protein roller-3)
- sdn-1 (Syndecan;putative syndecan)
- sem-5 (Sex muscle abnormal protein 5)
- spv-1 (F-BAR domain-containing protein;Spermathecal Physiology Variant)
- sqt-3 (Collagen triple helix repeat protein;Cuticle collagen 1)
- sti-1 (Stress-induced-phosphoprotein 1)
- tln-1 (FERM domain-containing protein;I/LWEQ domain-containing protein;Talin central domain-containing protein)
- tns-1 (Tensin homolog)
- tra-3 (Calpain-5)
- ttll-12 (Tubulin--tyrosine ligase-like protein 12)
- uig-1 (PH domain-containing protein;Protein vav)
- unc-103 (Cyclic nucleotide-binding domain-containing protein;Potassium voltage-gated channel unc-103)
- unc-112 (Protein unc-112)
- unc-120 (Serum response factor homolog)
- unc-130 (Forkhead box protein unc-130)
- unc-15 (Paramyosin)
- unc-22 (Twitchin;non-specific serine/threonine protein kinase)
- unc-26 (Synaptojanin)
- unc-32 (V-type proton ATPase 116 kDa subunit a 1)
- unc-40 (Netrin receptor unc-40)
- unc-43 (Calcium/calmodulin-dependent protein kinase II association-domain domain-containing protein;Calcium/calmodulin-dependent protein kinase type II)
- unc-45 (UNC-45/Cro1/She4 central domain-containing protein)
- unc-46 (Lysosome-associated membrane glycoprotein 5)
- unc-49 (Gamma-aminobutyric acid receptor subunit beta;Neur_chan_memb domain-containing protein;Neurotransmitter-gated ion-channel ligand-binding domain-containing protein;Neurotransmitter-gated ion-channel transmembrane domain-containing protein;uncharacterized protein)
- unc-5 (Netrin receptor unc-5)
- unc-52 (Basement membrane proteoglycan;Basement membrane-specific heparan sulfate proteoglycan core protein;Ig-like domain-containing protein)
- unc-59 (Septin)
- unc-60 (Actin-depolymerizing factor 2)
- unc-61 (Septin;Septin-type G domain-containing protein)
- unc-62 (Homeobox protein unc-62)
- unc-71 (Disintegrin and metalloproteinase domain-containing protein unc-71)
- unc-73 (CRAL-TRIO domain-containing protein;DH domain-containing protein;Rho guanine nucleotide exchange factor 26;Triple functional domain protein)
- unc-78 (Actin-interacting protein 1)
- unc-82 (Protein kinase domain-containing protein)
- unc-84 (Nuclear migration and anchoring protein unc-84)
- unc-85 (putative histone chaperone asf-1)
- unc-87 (Protein unc-87)
- unc-89 (Muscle M-line assembly protein unc-89)
- unc-94 (Tropomodulin)
- unc-95 (LIM domain-containing protein unc-95)
- unc-96 (CRE-UNC-96 protein)
- unc-97 (LIM domain-containing protein unc-97)
- unc-98 (Zinc finger protein unc-98)
- vab-10 (Calponin-homology (CH) domain-containing protein;GAR domain-containing protein;Microtubule-actin cross-linking factor 1;Nesprin-1;Spectrin beta chain)
- vav-1 (Protein vav;Protein vav-1)
- Y1A5A.1 (LIM zinc-binding domain-containing protein)
- zyx-1 (Zyxin)

Gene list: body wall muscle sarcomere morphology variant WBPhenotype:0001889
